Disease: mucinous cystadenocarcinoma
Species: Xenopus laevis
Database: Alliance of Genome Resources disease annotations
Description: A cystadenocarcinoma that derives from epithelial cells originating in glandular tissue, with a capsulated structure and mucus-producing cells.
Identifier: DOID:3603
Synonyms: mucinous cystadenocarcinomas; pseudomucinous cystadenocarcinoma
Parent terms: is a cystadenocarcinoma
Evidence codes: IEA electronic annotation

Associated genes (3):
- sgk1.S (serum/glucocorticoid regulated kinase 1 S homeolog): marker via orthology, IEA based on SGK1 (Hsa)
- lhcgr.S (luteinizing hormone/choriogonadotropin receptor S homeolog): marker via orthology, IEA based on LHCGR (Hsa)
- sgk1.L (serum/glucocorticoid regulated kinase 1 L homeolog): marker via orthology, IEA based on SGK1 (Hsa)
